Organism: Arabidopsis thaliana
Source: AGRIS AtRegNet (part 1 of 2)

DAP-seq targets, PMID 27203113 (3317):
PMEPCRF, AT1G16445, AT5G38790, AT1G60730, AT3G49210, AT2G42955, AT4G23493, AT1G23160, AT5G19090, AT4G10060, AT5G03750, DJ1A, HAT3, AT1G65130, AT5G63190, RAC2, AT1G54310, AT2G31520, AT2G42365, SPIK, AT4G36550, ZF1, MYB36, AT3G61930, HMA5,
AT1G22110, AT4G25180, SRG3, AT4G36460, AT5G64910, AT1G06360, XPL1, DIC3, AT4G21745, SKIP2, AT3G30170, AT4G25330, AT3G61160, HEB1, ECIP1, G6PD2, AT3G48240, CIPK23, PUP15, AT5G48700, AT5G59050, AT1G02210, AT2G27340, AT2G23890, AT3G42820,
MIR172b, scpl25, CYP71B24, ERF-1, AT1G67855, PABN1, AT3G19250, AT1G03230, AT5G14080, GLP6, AT5G04480, AT4G21240, AT1G71970, GID1B, AT4G16447, NDT2, AT3G46240, AT1G10020, PFK2, AT3G51980, FUS5, AT2G18830, AT3G60540, AT1G68526, AT1G69890,
NAMT1, HCF152, AT4G16750, AT4G36820, TGG1, KUF1, CIPK1, AT1G34420, AT1G09010, ATHM2, AT1G76980, AT5G42500, AT5G64401, AT1G56555, LFY, AT5G62720, MAX2, FLC, AT2G31690, APRL7, ASP5, OTP81, AT5G26060, AT5G37445, AT4G16330,
GRP2, AT5G58750, AT4G39240, SLD2, NRT2.2, HDG3, AT5G59740, WAKL4, AT2G43240, AP4.3A, AT3G05155, AT1G22440, VSP2, ABIL1, DHAR2, AT5G39770, PP2-B15, AT2G14080, VPS24.2, AT5G23250, AT3G60245, AT1G56710, U1A, RD21A, SURF1,
AT1G73480, AT2G19410, TBL37, ZW9, IMS2, AT2G32350, BOP2, AT1G80030, AT1G68300, AT5G66430, ROPGEF6, ALDH3F1, AT4G08967, PSBR, AT3G45248, AT2G31990, AT5G24890, ERF6, AT4G01140, CYP96A5, AT3G11580, MIR171a, AT2G25310, AT3G57620, JAZ11,
AT5G35425, AT3G28510, AT1G50732, AT3G51250, HSI2, MEE47, OPS, AT1G52942, VHP2;2, AT1G11670, CYP702A5, AT3G05937, AT4G00695, AT4G27360, CYP71B19, MIR862, AT2G15320, AT3G12460, AT2G01023, MPK20, DGK7, NOXY38, AT5G01760, CPSF160, AT4G10540,
AT5G18610, AT1G61840, CAM3, AT1G67250, EXLB1, AT5G57070, AGL8, THA1, AT5G05140, HSL1, AT5G04500, AT4G33770, PP5.2, AT1G45150, AT1G68810, BNS, AT1G18950, AT4G09170, AT1G01490, AT4G28380, NET1B, ATERDJ3B, AT4G16140, RAS1, AT1G80910,
AT2G45630, AT4G05550, AT5G49840, AT5G52430, CNGC18, ABCG34, AT2G06822, RBL2, UBP1A, PSB28, AT5G63740, MYB84, DEG3, AT4G22285, AT1G11320, AT5G61200, PR1, AT1G78020, NUDT10, ABH1, AT4G24830, ECA4, MRL7, AT3G28590, HB32,
TIM10, AT2G28510, GSTF6, AT5G09830, AT2G11220, AT1G49405, PAE1, AT4G37445, PFI, TBP1, emb2386, MNS2, ICE1, PSRP3/1, AT5G19120, AT4G33980, SHA1, AT4G18596, NRPD2A, AT1G48560, NPR4, AT2G01913, AT1G74240, EBP, PIL6,
AT5G16140, AT3G28430, AT5G65925, ST2A, AT5G03100, AT3G56810, ABA3, MGT7, RKP, CAX3, AT4G38900, AT4G36370, EFR, AT1G11770, NPC2, DAD1, AT3G49820, AT1G67350, AT3G04130, AT4G02000, AT5G13900, AT1G58230, AT1G26762, SESA5, HSFA9,
LBA1, BGLU31, GH3.4, ATG8G, AT1G79470, AT1G70750, AT2G15610, AT3G54150, DAL1, AT5G52740, AT3G62650, AT5G51310, AT3G42353, AT5G44760, AT3G47875, AT2G37810, AT3G18350, AT3G26265, AT1G18335, TH7, RH8, AT5G66860, AT3G61750, AT1G61370, AER,
HB28, AT1G23700, AT5G44360, CSP3, AT5G09840, AT5G61560, AT1G16500, CYP94B1, AT4G26450, AT2G35880, ICL, AT4G01860, AT4G00750, ZIP7, AT4G38401, ATK3, AT1G21738, AT1G18280, AACT1, OCT4, AT1G02360, AT3G10185, EIF4A-2, AT1G33785, AT4G14720,
AT5G40670, AT5G33410, AT1G25390, ABCC8, AT4G24160, RMA2, WRKY23, AT2G44370, NRT2:1, RDUF1, ABCB6, AT5G14720, DER1, TMO6, TK1a, IKU1, GUS2, AT3G47370, ABCA7, CYP81D5, AT1G77730, AT3G25060, NAP, CMPG1, NAC1,
AT5G11940, PDV2, AT1G72510, AT1G75600, PMDH2, CUC3, MFP2, LBD18, AT4G27652, AT4G03150, AT1G62181, AT5G47590, AT5G61190, AT4G14600, RFL1, AT1G80580, AT3G24230, AT2G03937, AT5G11070, AT3G19870, AT4G35720, UBP13, AT1G23910, HDG8, AT2G05790,
AT1G73210, AT5G14730, AT2G40530, PMAT1, SYP61, RLP3, TDT, AT2G27660, AT1G09800, APK2B, AT3G16180, AT1G12064, AT1G77655, CIPK4, AT5G03230, AT5G41060, MUR3, AT5G14140, AT3G28140, WRKY28, AT1G80440, AT1G07100, AT3G50690, AT5G65130, PRR1,
STP2, AT3G33103, AT3G27831, AT5G33402, CYCD7;1, AT1G61490, AT4G14900, EXL5, AT5G08670, 4CL5, AT5G47830, AT1G23040, HDG12, ATS1, AT3G22845, RLP56, AT1G18310, BAK1, AT4G17800, FUS6, NPY3, CKX2, MGDC, ATCTH, AT3G01690,
AT5G49525, SPY, AT5G28928, BBD1, AT4G18250, AT1G71180, SSP5, AT4G04480, AT1G15825, UMAMIT36, GALK, NPR3, MIR156e, AT3G22560, AT4G13030, AT2G20470, mMDH2, MUG3, AT5G66720, PS1, AT1G02681, SBE2.1, PANC, LPR1, AT5G59990,
CRT1a, TPPJ, GR1, AT2G15590, AT1G02020, AT5G05600, AT5G37460, AT4G11990, AT1G78915, AT3G43050, AT2G24560, AT5G23890, BZIP53, AT3G09930, AT3G25810, PDIL2-2, PCME, TTL3, AT1G47330, VAB1, AT4G12370, AT1G10180, OPCL1, AT1G20500, AT1G09710,
AT3G23530, DWF4, AT3G03790, MIOX4, AT5G49050, HIT1, AT5G52390, NIP4;1, PBCP, AT5G63941, AT4G39130, BSU1, AT2G23200, TCH2, AT1G26090, AT1G15130, AGL46, EXO70H8, AT4G10150, CM1, emb1441, HINT 2, AT3G15700, ZIF1, AT5G23110,
AT1G80290, AT1G35180, AT4G01730, AT4G08455, AT5G63390, KCO2, AT5G18980, ATL5, AT1G77093, AT3G47341, AT1G46552, AT1G78010, ML1, CWINV5, ADF9, AT3G54040, DGK3, AT2G29810, AT4G14020, AT2G32880, CP1, GATA15, TCP3, VHA-A3, AT4G26210,
UMAMIT20, AT1G48100, LACS7, B120, AT1G44941, AT2G29800, AT2G46550, SPHK1, AT5G26290, AT1G63206, AT3G29033, scpl31, MIR842, WAVH2, AT2G15630, AT2G26790, AT1G69170, SDR2, GMD1, ATCHR12, AT2G41610, WAKL2, AT5G18310, CES, AT1G63750,
YUC1, AT3G43740, BZIP27, WRKY27, HAM3, HSFB3, AT2G28130, AT1G58310, AT1G67105, SBTI1.1, RUXF, AT5G28287, REN1, AT2G21340, AT3G11100, PMEI5, AT5G67200, AT4G22870, AT4G32480, SCL3, AT4G22820, OBP3, AT1G44608, AT2G47010, AT2G02610,
AT4G36500, AT3G27330, AT5G07020, UMAMIT10, AT3G29240, SCRL7, RDR2, AT4G38330, AT1G32970, AT5G04960, AT5G58900, AT1G03520, AT4G17350, AT2G17115, AT4G19420, UCN, CYP91A2, ABCG1, IGMT5, AT4G29850, TUF, AT4G01335, AT4G34770, TCP17, AT5G42092,
ARG1, AT1G65483, AT3G61010, AT1G43667, PEN3, AT2G36916, ftsh3, BCAT3, AT3G28350, GATA2, BEL1, AT5G36930, BAM4, AT2G46375, AT5G24490, AT3G07340, CIPK25, AT1G48820, AT1G52090, STP6, RGF5, AT3G33055, AT4G32950, XTH28, AT1G60130,
AT1G56390, HB-8, EID1, SQE6, TTL4, AT3G15480, AT4G16810, AT4G14622, AT5G53610, ATMS1, AT3G07120, AT4G31330, AT1G17450, FAD6, AT1G28080, MYB31, AT5G18200, AT3G09550, AtATG18a, AT1G25550, CYP89A6, Hsp70-2, OFP12, AT5G61180, AT2G01540,
UGT84A1, KT1, MCCA, TADA, AT4G30400, AT3G05220, AT5G45880, AT2G38380, ARL, AT1G49500, AT4G16920, WNK6, AT1G03670, PTR3, AT5G17000, NCED2, AT5G51770, UGT73B3, GolS6, CCP2, BOR4, NAC2, LIN2, AT1G11700, AT5G57950,
AT5G27900, CRF6, AT4G27480, SNRK2.3, AT5G66470, AT3G01860, AT4G04313, HAOX1, CYP712A1, GATL3, AT2G41150, AT3G21465, AT1G69140, AT1G16510, AT2G40435, AT5G40290, AT4G05497, TEL2, AT4G12617, BLH5, AT2G16310, TPPG, AT2G05800, AT5G27800, AT2G15840,
CYP710A2, AT2G21220, LBD11, AT2G38390, AT5G60710, KPL, AT1G56060, AT3G24518, AT5G07090, AT1G75920, BXL3, NAC048, AT3G29156, AT1G02350, AT3G31909, ATB' ALPHA, AVP1, AT4G16630, AT1G49990, AT3G20340, AT5G56975, OFP8, ZFP4, TAA1, AT3G60164,
ARF11, CYP86A2, CPL3, AT5G02450, AT5G05330, AT3G04270, AT2G40130, AT1G08735, APA1, AT3G59940, AT4G35270, AT3G02710, AT2G34340, AT2G39865, AT3G63380, AT2G47720, EXL3, AT1G66810, AT2G04047, AtVEX1, AT5G62760, AT4G02370, QWRF2, CLV3, AT5G49180,
CYP76C1, AT3G26935, ARP7, AT5G63130, AT5G38540, AT5G43745, RTM2, AT4G18205, CAF1b, AT1G77780, FLA18, AT2G43180, GATA27, AT1G23440, AT4G05500, AT1G19330, AT4G28703, AT2G07687, AT2G28660, AT5G03660, DEAR2, AT5G42210, TRFL5, MRE11, AT3G63020,
AT4G01810, AT2G21040, AT3G46570, APRR2, SPS2, AT1G34050, RLP11, MIR165a, AT1G47300, AT5G37710, IQD26, IAA8, AT4G34630, AT4G24265, AT3G12900, PYK10, AT1G75730, POR, AT2G28790, AT5G50175, AT4G26480, ABCC5, AT5G63520, AT4G35370, AT1G34042,
AT3G54570, AT3G52690, ACD2, WR3, ABCC4, UMAMIT17, TET14, AT5G16740, AT4G17565, AT2G20835, EX1, CBL5, AT1G14600, ERF5, AT3G52957, FLA17, NF-YB6, RLT2, CYP706A7, AT5G38460, HISN5B, HVA22C, AT1G73050, AT1G24430, UGT75B1,
AT5G38314, APG5, AT2G24510, AT1G18780, AT1G61260, AT3G03550, AT3G48940, AT5G24060, CIA2, AT2G21905, PHS2, BGAL1, CDF3, TIR1, AT5G07870, IBR3, AT5G10980, AT4G01516, CYP705A20, AT1G68670, AT1G56080, AT5G67010, AT3G58080, AT5G11960, COL3,
YDA, RBR1, AT1G11480, AT2G28940, BBX27, CAM1, AT5G41580, GL3, AT2G27310, PLL3, AT5G39250, ADT4, AT3G26770, AT5G09280, AT5G22490, AT2G40430, UVH3, BBX29, AT1G19210, AT1G67875, AT4G26095, PLL5, NAC057, BLH8, AT4G38340,
EBF1, AT5G45850, AT1G66475, AT1G77145, AT3G42580, AT1G55590, RAB7B, AT2G07880, CYP705A5, AT2G39795, AT2G15500, AT2G37980, WIP2, CYP77B1, AT2G15360, AT5G54760, HIT3, 4CL1, CYP86A4, AT3G02370, AT5G60050, ALS3, AT2G32150, AT4G29090, AT2G22760,
AT5G50115, PRA1.A3, GLYI4, CWLP, AT3G52510, PAP3, ARF10, AT1G36925, GXMT1, CYP705A24, OPR1, AT5G64480, TPP, YLS5, AT2G43700, GALS3, GBF3, AT4G25620, AT5G39970, bHLH071, AT5G66770, AT1G66345, RBOHB, AT5G03400, TOC1,
HSA32, SPK1, AT5G50150, AT1G63300, WRKY46, MAPKKK7, PRR5, DRP4B, AT3G44770, AT5G49370, ARAD2, AT1G47485, AT1G04420, AT3G27809, AT5G58810, ACS5, SHP1, MYB102, AT1G11608, AT1G51355, AT4G37895, GSTU25, AT5G51490, NF-YB7, AT5G21130,
IAA6, TK1b, AT4G23080, ELF9, AT3G13930, AT3G50230, AT2G41950, AT2G19890, AT4G35070, MS1, AT1G01225, CCT, AT5G07860, AT2G39415, AT5G03820, MYB112, AT4G29000, AT1G56270, AT5G35965, AT1G61740, ATAF2, AT1G68200, NRPA2, AT4G24530, AT1G09665,
AT3G05193, AT3G59040, AT3G11640, NAC014, UMAMIT15, AT5G01480, AT1G20030, CLE3, AT3G15940, SIM, AT2G44800, AT1G21000, WRKY38, MIR426, CYP96A14P, AT2G46520, AT3G54190, CBSX5, AT2G43590, AT1G29120, AT5G20885, ROT3, AT1G72530, ZF14, AT1G21680,
AT2G16980, AT1G60095, AT2G36571, AT2G38510, AT1G35400, AT2G41410, ABCC14, ERF1-2, AT5G42677, KCS2, GSTU7, AT3G54000, AT3G26130, ADF5, AT2G36090, AT2G32190, YUC3, AT4G31790, AT3G21600, DTA2, AT4G28570, AT1G30820, AT1G77220, AT2G13460, AT3G04640,
AIRP2, AT1G33820, AT5G08440, NAC047, ABCB12, AT2G23060, CIPK22, AT4G26680, AT3G12860, AT5G24350, AT3G08780, IQD13, AT1G49850, AT3G20555, RAD9, AT5G38000, SERAT2;1, IQD18, AT2G36220, AGC2-1, AT5G28280, ANAC087, AT3G22720, BGLU33, GDPD2,
AT1G31319, AT1G61890, UGE1, GAPCP-1, AT1G14130, AMSH1, AT4G33420, AT1G06240, AT1G54280, AT5G35680, CKL2, AT5G67620, GATA4, AT4G33780, ETFQO, CBL10, AT1G62870, AT5G22700, AT2G28810, AT5G01790, AT5G57655, AT1G44960, AT1G22570, RGL2, PDH-E1 BETA,
NET1A, AT1G21290, AT5G45180, PTAC17, AT4G22170, AT3G27025, AT1G63480, GH3.1, CPN20, AT1G48960, AT5G35526, AT3G15548, AT1G05450, bZIP42, AT2G05530, CMPG2, NPQ7, AT2G33490, TRS120, LBD37, AT5G48110, AT1G11210, AT1G50590, NAC019, AT3G03080,
AT2G05786, AT5G05790, AT3G22550, PRPL28, TCP15, ACA5, hemb2, AT3G29620, PME2, AT4G22560, CID6, RAB1A, AT5G01880, YUC8, ARR9, AT3G03420, AT1G68330, AT1G31150, GATA19, SAC3C, AT3G07730, AT5G50780, WRKY67, ETC1, WRKY66,
AT4G17620, VND7, AT2G35310, AT3G17152, HSP1, AT1G64560, AT4G28790, RLP31, AT5G17073, AT1G60060, CYP72A13, AT1G78280, AT2G44280, AT3G49790, AT5G35735, AT1G43897, CYP89A5, DAW1, LOB, PHYLLO, ACS2, AT2G39950, AT2G17940, AT3G22970, AT2G31080,
AT5G17100, PERK1, OLEO3, HVT1, PAP1, OFP16, SDR3, AT2G04110, AT1G45243, CCR4, AT2G22805, ERD2, AT1G49960, AT3G26510, AT5G40470, AT3G47830, NIG1, PIL5, AGL76, ABCG38, AT4G00752, GSTU22, SULTR3;1, AT4G39756, TRY,
CAF1a, AT4G30260, AT4G16400, AT4G18255, AT3G30380, AT3G42806, MKK9, PUB23, AT5G42930, WAT1, ATZW10, ATK1, AT3G14380, ALA1, CPD, MGH3, AT5G51830, SPT, AT1G76240, AT4G29110, AAE16, AT5G01200, BPC3, PHR1, SPS2F,
AT4G12980, UGT74F2, YUC6, SOS3, AT1G47670, AT3G19020, AAT, AT1G73620, YUC5, AT3G52050, GATA13, MEF18, CYP706A3, AT3G14880, DMR6, AT3G22440, AT3G03960, AT5G62820, AT5G41980, AT1G55410, p24beta2, AT5G18450, TPS3, DGK2, SCC3,
AT2G22590, emb2004, AT3G17940, AT2G17060, CHIP, CCB3, AT5G38197, TRM17, AT1G52590, AT1G68470, AT2G46630, AT3G55680, AT4G36600, ZFP2, ATG18H, ENODL1, AT4G31510, ZF3, AT3G05080, AHL19, AT2G18620, AT5G46390, UKL2, AT5G44440, AT1G50630,
AT3G21933, AT3G61270, AT3G13940, SRF3, AT3G15630, AT2G28625, AT1G21475, ER, LCR17, CBL1, MYB13, CYP86C4, AT2G05050, AT2G30150, AT5G38200, AT3G12440, AT1G21590, LOV1, AT2G16340, NRPA1, AT3G06590, GR-RBP1, ECP63, PFD6, YUC4,
CYP707A3, AT3G21340, AT3G57570, UPL7, AT1G44000, AT1G51805, CYP71A13, AT3G16750, SGR5, AT5G28285, AGP20, BAS1, AT1G12720, AT2G17000, AT2G32905, CKX7, MIR390a, OTLD1, AT4G08956, AT1G76250, AT1G71710, B70, RIBA2, NAC102, AT4G26130,
AT3G62580, CRR3, AT2G16490, CHX26, AT3G47980, HAT14, XRN2, DIN2, AT4G18920, AT1G53010, PUB9, CLPP4, AT1G47860, SPDS2, AT1G12667, AT3G44080, AT5G56800, ISU1, FRS12, WAVH1, AT5G52547, CEP1, AT5G44255, AT3G29781, AT5G05280,
AT4G16380, AT5G05282, AT1G22750, AT3G25597, AT1G72010, DOX1, AT3G44717, AT1G18265, AT1G03220, MYB2, LACS1, ASG3, AT2G07590, AT4G08550, AT3G03680, AT2G38680, AT4G35905, AT5G01170, AT5G34833, NDT1, RLM3, BAP1, DRT100, CYP81F3, AT4G14272,
AT3G10020, SAC9, AT1G06010, CYP71B22, FD1, MYB305, AT5G65170, AT3G14067, AT2G40600, AT5G09225, emb1027, AT3G23080, AT1G30515, AMY2, TFL2, MIR167c, AT1G77855, JAC1, AT3G52630, EDA8, AT1G56145, SEX1, AT2G41790, AT3G43250, AT5G16980,
ATRER1A, AT5G01470, AT3G50665, AT4G29030, AT4G15520, AT2G45820, ACAT2, FH6, AT1G29195, AT4G06534, AT5G01542, GRP19, AT1G09483, AT2G20670, AT2G44290, AT3G22800, AT3G50800, AT5G37990, PUP4, AT5G40800, TRFL3, CYP72A15, ARGOS, AT5G11242, AT1G59790,
AT4G26030, AT3G21781, RABA1d, CLASP, AT3G19240, AT4G10500, PGR5-LIKE A, AT1G26976, AT5G38500, AMT1;2, AT2G14290, AT3G25715, AT3G04525, AT3G21460, GBF6, AT4G02090, NFXL1, DAZ2, P5CS1, TPR1, RTFL17, AT2G43120, MAN2, ALPHA-VPE, IWS1,
XND1, AT1G52330, AT2G46495, AT4G22230, AT5G31804, AT4G21903, AT1G62420, ATCSLA15, AT3G44810, ATPMEPCRB, AT5G25080, AT3G54200, SMO1-2, AT1G05805, GLR2.4, DUF6, AT1G07280, MCM2, AT3G47250, AT1G16940, LHT1, AT2G16540, LACS9, HMGB3, AT5G49850,
AT2G42560, AT4G24100, TPR3, AT4G29610, AT2G04840, AT2G39870, BAP2, AT3G51020, FUS3, EIF3K, FLN2, AT1G14960, NAC089, PRP40B, AT1G58265, AT4G11190, SK32, AT5G35698, AT4G39880, DES-1-LIKE, AT4G05380, UMAMIT12, STIPL1, ABCG25, HPR,
NF-YB5, LOX5, AT3G42160, ELIP1, AT4G17830, AT5G54145, AT4G21950, AT4G27900, UGT73B4, AT4G32030, AT2G37750, EXO70H1, AT5G18230, AGC1.5, AT4G12115, YSL7, AT1G76010, AT1G30475, AT5G64180, HCF109, AT1G18410, AT1G22080, AT1G68390, SWEET9, SOL1,
AT4G18340, AT4G14165, CYP71A28, AT1G48750, AT1G75870, GRI, BGLU4, BLH2, AT1G04171, AT5G49560, SDH2-3, MYB86, AT5G02090, AT5G51110, AT2G25380, MYB107, AT3G62320, AT3G05770, EMB2766, AGP10, PSAE-2, AT1G56242, GH9B13, AT1G53400, KICP-02,
AT1G14640, AT5G08230, SMB, AT5G24155, CYP96A12, ABCI19, AT3G24510, AT1G60010, AT2G03380, CMT1, CKX4, AT2G07505, NRP2, RIPK, AT2G15740, AT5G67410, AT4G27790, ABCG40, MOS14, HDA9, ARIA, BGLU28, AT3G31317, AT5G60680, AT2G28480,
AT1G30784, AT5G01050, BHLH32, AT1G26900, PBC2, MIR405a, AT5G63300, AT5G66050, AT3G20700, AT3G12685, HWI1, DOF1, AT1G52360, AT5G16900, AT4G23530, DPE2, AT3G07510, AT1G73950, AT3G59415, AT1G17970, PID2, PYL7, MYB119, DAA1, AT5G39450,
AT5G28145, RPI2, TLL1, CIPK15, SDG14, GA2OX8, HAC5, AT5G57500, TCP10, AT3G18560, STP1, AT3G45530, AT1G69250, EC1.1, AT2G27330, CYP708A1, AT1G19680, FLA16, AT3G06070, AGP30, SEC8, HST, NAC3, RNS3, AT5G51280,
BGLU43, AT4G11970, AT2G47890, BETAG4, AT5G45630, MYB116, GAMT1, DIN9, HFR1, ATSRL1, AT5G49860, AT3G49140, EXL6, UGT84A2, AT5G24430, AT5G53330, AKN2, AT5G22210, AT1G10095, AT3G56880, ETP1, GLR2.7, AT5G57510, ACX2, AT5G23100,
AT4G36850, LBD31, AT5G51390, AT5G66260, ABCB16, AT1G14490, AT5G17350, ABO6, AT1G65720, AT2G24550, CRU2, WRKY51, NAC066, AT1G20490, MYB22, FKD1, ABCC2, AT5G49100, AT3G57210, AT1G02070, TAS3, AT4G36790, SAP10, CPI1, MPL1,
AT3G62860, AT5G33392, TAG1, JAL33, AT2G33710, AT5G13760, AT4G20830, AT1G05370, AT5G43150, CDSP32, SHL1, AT2G21430, AT3G09890, AT2G17860, AT1G51645, RTFL8, AT4G15020, AAH, BAT1, SFH12, GA1, AT5G04020, XTH30, AT1G71840, AT1G66235

Transcription factor: TGA7 (AT1G77920)
